Organism: Homo sapiens
Source: Gene Ontology annotations
Aspect: biological process
Evidence codes: IBA biological aspect of ancestor; IDA direct assay; IMP mutant phenotype

Genes annotated directly (4):
- APOC3 (apolipoprotein C3): involved in, IMP PMID:15778093; IBA
- MIR185 (microRNA 185): involved in, IDA (occurs in hepatocyte) PMID:23459944
- MIR223 (microRNA 223): involved in, IDA (occurs in hepatocyte) PMID:23459944
- MIR96 (microRNA 96): involved in, IDA (occurs in hepatocyte) PMID:23459944

GO term: negative regulation of high-density lipoprotein particle clearance
Any process that decreases the rate, frequency or extent of high-density lipoprotein particle clearance. High-density lipoprotein particle clearance is the process in which a high-density lipoprotein particle is removed from the blood via receptor-mediated endocytosis and its constituent parts degraded.
Identifier: GO:0010987
Parent terms: is a regulation of high-density lipoprotein particle clearance; is a negative regulation of lipoprotein particle clearance
Regulates: negatively regulates high-density lipoprotein particle clearance
